# DIP2A-IT1

Organism: Homo sapiens
Source: Enrichr library lncHUB lncRNA Co-Expression
Set type: genes whose expression correlates most with the named gene across public RNA-seq samples
Resource: https://amp.pharm.mssm.edu/lnchub/

Genes (100):
HACD4, NPIPB6, ATXN3, TUT4, PIKFYVE, RSKR, C11orf21, WDFY2, FLT3, SPDYE2B, ATP6V0A2, GAB3, INPP5D, ATP8B4, USP15, CCDC200, LRRC37A, NFE2, TMPPE, ZNF852, TEC, OGT, MACROH2A1, CARD8, CRLF3,
MIS18BP1, EBLN2, CBL, TSSK4, RASGRP4, RC3H1, NKTR, BIN2, TNRC6B, SPDYE5, PEAK3, ARID1B, S100Z, IRAK3, EVI2B, CCDC62, NPIPB8, PHIP, LRRC37A2, ZNF207, SPDYE21, PIK3CG, OCLM, ADGRE2, SPDYE8,
KMT2D, DOCK8, AGO4, CLEC12A, NCKAP1L, TET2, BTBD18, RPA4, CNTRL, C16orf54, ZMYM6, ARRDC5, CSF3R, SPDYE2, ARL17B, ARL17A, RBM26, KANSL1, HELB, ZNF808, ABHD18, TSPAN32, HELZ, NPIPB5, DOCK2,
ANKRD36B, TEX52, SPDYE16, ITGA4, IKZF1, MPHOSPH9, RGS18, ZNF169, GAPT, SPDYE1, SPDYE6, AGO3, GCNT7, FAM186B, MDM4, SPN, NPIPB9, SPDYE9, ATAD5, ATG16L2, KMT2A, INO80D, CD33, ANKRD44, NUTM2G
